Relations of Homo sapiens RIOX1 in curated interaction databases, through Pathway Commons

RIOX1 interacts with AAR2 (IntAct/BioGRID) [PMID 24981860]; ADRB2 (IntAct/BioGRID) [PMID 28298427]; AURKAIP1 (IntAct/BioGRID) [PMID 29568061]; CCNF (BioGRID) [PMID 36114006]; CCP110 (IntAct) [PMID 35709258]; CEP192 (IntAct) [PMID 35709258]; CHCHD2 (BioGRID) [PMID 33961781]; DOT1L (BioGRID) [PMID 35850772]; EPHA1 (IntAct/BioGRID) [PMID 35384245]; ESR2 (BioGRID) [PMID 29509190]; EZH2 (BioGRID) [PMID 36517590]; FOXA1 (BioGRID) [PMID 27926873]; H1-4 (BioGRID) [PMID 33961781]; HBP1 (BioGRID) [PMID 29911972]; HDLBP (BioGRID) [PMID 36244648]; HNRNPU (IntAct/BioGRID) [PMID 26496610]; KAT5 (BioGRID) [PMID 17308053]; LARP7 (BioGRID) [PMID 26725010]; MAGEB2 (BioGRID) [PMID 33961781]; MEN1 (BioGRID) [PMID 35850772]; MKI67 (IntAct/BioGRID) [PMID 26949251]; MLLT11 (IntAct/BioGRID) [PMID 24981860]; MNDA (IntAct/BioGRID) [PMID 25665578]; MRPL24 (IntAct/BioGRID) [PMID 24981860]; MRPL28 (IntAct/BioGRID) [PMID 24981860].
RIOX1 interacts with MRPL41 (IntAct/BioGRID) [PMID 24981860]; MRPL47 (IntAct/BioGRID) [PMID 24981860]; MTDH (IntAct/BioGRID) [PMID 34591612]; MYC (BioGRID) [PMID 17308053, 36424410]; MYO9B (IntAct/BioGRID) [PMID 24981860]; NDUFS7 (IntAct/BioGRID) [PMID 24981860]; NOP56 (IntAct/BioGRID) [PMID 26496610]; NPM1 (BioGRID) [PMID 33961781]; NPM3 (BioGRID) [PMID 33961781]; PHB1 (IntAct/BioGRID) [PMID 24981860]; PLEKHA4 (BioGRID) [PMID 31091453]; PPIE (BioGRID) [PMID 27684187]; PRKN (BioGRID) [PMID 35256949]; RAF1 (BioGRID) [PMID 36244648]; RARA (BioGRID) [PMID 33961781]; RBM4 (IntAct/BioGRID) [PMID 24981860]; RNF113A (BioGRID) [PMID 35819319]; RPL10 (IntAct/BioGRID) [PMID 26496610]; RPL13 (BioGRID) [PMID 33961781]; RPL14 (BioGRID) [PMID 33961781]; RPL3 (BioGRID) [PMID 33961781]; RPL4 (BioGRID) [PMID 33961781]; RPL7A (BioGRID) [PMID 33961781]; RPL8 (IntAct/DIP/BioGRID) [PMID 24814345, 33961781]; RPLP0 (BioGRID) [PMID 33961781].
RIOX1 interacts with RPS6 (IntAct/BioGRID) [PMID 29568061]; SDF2L1 (IntAct/BioGRID) [PMID 24981860]; SEC61B (IntAct/BioGRID) [PMID 24981860]; TRRAP (BioGRID) [PMID 17308053]; USP42 (IntAct/BioGRID) [PMID 19615732]; VIM (IntAct/BioGRID) [PMID 26496610]; VIRMA (BioGRID) [PMID 29507755]; WDR77 (BioGRID) [PMID 28977470]; ZNF746 (BioGRID) [PMID 25315684]; ZRANB1 (BioGRID) [PMID 35944360].